Organism: Homo sapiens
Source: DisGeNET, all sources
Class: Disease or Syndrome; Congenital Abnormality

Score 0.3 or more (3):
- HCCS (holocytochrome c synthase)
- NDUFB11 (NADH:ubiquinone oxidoreductase subunit B11)
- COX7B (cytochrome c oxidase subunit 7B)

Score 0.1 to 0.3 (3):
ARHGAP6, DDIT3, FUS

Score below 0.1, mostly text-mined (40):
- CD6 (CD6 molecule)
- GOLPH3 (golgi phosphoprotein 3)
- EWSR1 (EWS RNA binding protein 1)
- MXLPO (Myxoid liposarcoma)
- PRG4 (proteoglycan 4)
- IL24 (interleukin 24)
- VPS13A (vacuolar protein sorting 13 homolog A)
- BIRC5 (baculoviral IAP repeat containing 5)
- ARHGAP1 (Rho GTPase activating protein 1)
- CASP9 (caspase 9)
- CDK4 (cyclin dependent kinase 4)
- CLCN4 (Cl-/H+ antiporter 4)
- ERG (ETS transcription factor ERG)
- GLI1 (GLI family zinc finger 1)
- HSP90AA1 (heat shock protein 90 alpha family class A member 1)
- HTC2 (hypertrichosis 2 (generalized, congenital))
- MET (MET proto-oncogene, receptor tyrosine kinase)
- MMP2 (matrix metallopeptidase 2)
- SERPINE1 (serpin family E member 1)
- PIK3CA (phosphatidylinositol-4,5-bisphosphate 3-kinase catalytic subunit alpha)
- PIK3CB (phosphatidylinositol-4,5-bisphosphate 3-kinase catalytic subunit beta)
- PIK3CD (phosphatidylinositol-4,5-bisphosphate 3-kinase catalytic subunit delta)
- PIK3CG (phosphatidylinositol-4,5-bisphosphate 3-kinase catalytic subunit gamma)
- PPARG (peroxisome proliferator activated receptor gamma)
- RASA1 (RAS p21 protein activator 1)
- RET (ret proto-oncogene)
- SOAT1 (sterol O-acyltransferase 1)
- THBS2 (thrombospondin 2)
- THPO (thrombopoietin)
- TP53 (tumor protein p53)
- WNT1 (Wnt family member 1)
- XK (X-linked Kx blood group antigen, Kell and VPS13A binding protein)
- YAP1 (Yes1 associated transcriptional regulator)
- SMUG1 (single-strand-selective monofunctional uracil-DNA glycosylase 1)
- INTS1 (integrator complex subunit 1)
- PORCN (porcupine O-acyltransferase)
- STARD13 (StAR related lipid transfer domain containing 13)
- MIR135B (microRNA 135b)
- MIR486-1 (microRNA 486-1)
- LOC110806263

Disease: MICROPHTHALMIA, SYNDROMIC 7
UMLS: C0796070
